# regulation of white fat cell proliferation

Organism: Bos taurus
Source: Gene Ontology annotations
Aspect: biological process
Evidence codes: IEA electronic annotation

Any process that modulates the frequency, rate or extent of white fat cell proliferation.

Genes annotated directly (1):
- FTO (FTO alpha-ketoglutarate dependent dioxygenase): involved in, IEA

Further genes annotated to more specific terms (1):
VSTM2A

Identifier: GO:0070350
Synonyms: regulation of white adipocyte proliferation; regulation of white adipose cell proliferation
Parent terms: is a regulation of fat cell proliferation
Regulates: regulates white fat cell proliferation
Child terms with annotated genes: positive regulation of white fat cell proliferation (1)
